# protein localization to plasma membrane

Organism: Drosophila melanogaster
Source: Gene Ontology annotations
Aspect: biological process
Evidence codes: IBA biological aspect of ancestor; IEA electronic annotation; IMP mutant phenotype

A process in which a protein is transported to, or maintained in, a specific location in the plasma membrane.

Genes annotated directly (19):
- shi (shibire): involved in, IMP PMID:15897260; IMP PMID:25661871
- dop (drop out): involved in, IMP PMID:24803657
- Exo84 (Exocyst 84): involved in, IMP PMID:17698923
- Xport-B (exit protein of rhodopsin and TRP B): involved in, IMP PMID:26456832
- TM9SF4 (Transmembrane 9 superfamily protein member 4): involved in, IMP (has input PGRP-LC) PMID:25139117
- Mer (Merlin): involved in, IMP PMID:24012335
- Sec15 (Secretory 15): involved in, IMP PMID:16224820
- Tsp86D (Tetraspanin 86D): involved in, IEA
- Sec6 (Secretory 6): involved in, IMP PMID:15897260; IMP PMID:16224820
- arm (armadillo): involved in, IMP PMID:16224820
- Cdc42 (Cell division cycle 42): involved in, IMP PMID:24607370
- Xport-A (exit protein of rhodopsin and TRP A): involved in, IMP PMID:22099462; IMP PMID:26456832
- Sec23 (Secretory 23): involved in, IMP PMID:25753515
- Sec24CD (Secretory 24CD): involved in, IMP PMID:25753515
- Sec5 (Secretory 5): involved in, IMP PMID:16224820
- aPKC (atypical protein kinase C): involved in, IMP PMID:24607370; IBA
- Bsg (Basigin): involved in, IMP PMID:30318245
- Tsp3A (Tetraspanin 3A): involved in, IEA
- Sar1 (Secretion-associated Ras-related 1): involved in, IMP PMID:25753515

Genes annotated directly: involved in, IBA (12):
Past1 Flo2 Hyccin CG6688 Ank Flo1 CG10939 CG6454 CG8314 sdt stmA Ttc7

Further genes annotated to more specific terms (19):
scrib CG5447 Arf1 sau Vps26 Nsf2 Vamp7 Grip Syx16 Arfrp1 Vps35 wls Rab35 CG9356 Sec71 CG31495 Sys1 CG7083 comt

Identifier: GO:0072659
Parent terms: is a protein localization to membrane; is a protein localization to cell periphery
Child terms with annotated genes: Golgi to plasma membrane protein transport (16); endosome to plasma membrane protein transport (5)
